# DCAF15

Organism: Homo sapiens
Source: miEAA, miRTarBase mature

microRNAs (13):
- hsa-miR-6504-3p
- hsa-miR-191-5p
- hsa-miR-8060
- hsa-miR-4729
- hsa-miR-377-5p
- hsa-miR-4666a-5p
- hsa-miR-556-3p
- hsa-miR-655-5p
- hsa-miR-6857-5p
- hsa-miR-4450
- hsa-miR-4435
- hsa-miR-3185
- hsa-miR-6086
